KEGG_INTESTINAL_IMMUNE_NETWORK_FOR_IGA_PRODUCTION
Homo sapiens, MSigDB 2026.2.Hs, KEGG legacy pathways

Intestinal immune network for IgA production. The intestine is the largest lymphoid tissue in the body. One striking feature of intestinal immunity is its ability to generate great amounts of noninflammatory immunoglobulin A (IgA) antibodies that serve as the first line of defense against microorganisms. The basic map of IgA production includes induction of mucosal B cells in the Peyer's patches, circulation through the bloodstream and homing to intestinal mucosa of IgA-commited plasma cells, and local antibody production for export across the intestinal membranes. Multiple cytokines, including TGF-{beta}, IL-10, IL-4, IL-5, and IL-6, are required to promote IgA class switching and terminal differentiation process of the B cells. Secreted IgA promotes immune exclusion by entrapping dietary antigens and microorganisms in the mucus and functions for neutralization of toxins and pathogenic microbes.

Exact source: hsa04672

Members (48):
- HLA-DRB1 (major histocompatibility complex, class II, DR beta 1)
- CD86 (CD86 molecule)
- TNFRSF13C (TNF receptor superfamily member 13C)
- ITGB7 (integrin subunit beta 7)
- HLA-DQA2 (major histocompatibility complex, class II, DQ alpha 2)
- TNFRSF17 (TNF receptor superfamily member 17)
- TGFB1 (transforming growth factor beta 1)
- TNFSF13B (TNF superfamily member 13b)
- CCR10 (C-C motif chemokine receptor 10)
- HLA-DQB1 (major histocompatibility complex, class II, DQ beta 1)
- HLA-DRA (major histocompatibility complex, class II, DR alpha)
- IL4 (interleukin 4)
- ICOS (inducible T cell costimulator)
- HLA-DOA (major histocompatibility complex, class II, DO alpha)
- IL2 (interleukin 2)
- ICOSLG (inducible T cell costimulator ligand)
- HLA-DOB (major histocompatibility complex, class II, DO beta)
- IL5 (interleukin 5)
- LTBR (lymphotoxin beta receptor)
- MADCAM1 (mucosal vascular addressin cell adhesion molecule 1)
- CCL27 (C-C motif chemokine ligand 27)
- IL10 (interleukin 10)
- TNFRSF13B (TNF receptor superfamily member 13B)
- AICDA (activation induced cytidine deaminase)
- HLA-DRB3 (major histocompatibility complex, class II, DR beta 3)
- CD28 (CD28 molecule)
- HLA-DPA1 (major histocompatibility complex, class II, DP alpha 1)
- CCL25 (C-C motif chemokine ligand 25)
- IL6 (interleukin 6)
- IL15RA (interleukin 15 receptor subunit alpha)
- HLA-DMA (major histocompatibility complex, class II, DM alpha)
- HLA-DRB5 (major histocompatibility complex, class II, DR beta 5)
- CD40LG (CD40 ligand)
- CD80 (CD80 molecule)
- IL15 (interleukin 15)
- CD40 (CD40 molecule)
- HLA-DPB1 (major histocompatibility complex, class II, DP beta 1)
- ITGA4 (integrin subunit alpha 4)
- CXCL12 (C-X-C motif chemokine ligand 12)
- CCR9 (C-C motif chemokine receptor 9)
- CXCR4 (C-X-C motif chemokine receptor 4)
- MAP3K14 (mitogen-activated protein kinase kinase kinase 14)
- TNFSF13 (TNF superfamily member 13)
- CCL28 (C-C motif chemokine ligand 28)
- PIGR (polymeric immunoglobulin receptor)
- HLA-DQA1 (major histocompatibility complex, class II, DQ alpha 1)
- HLA-DRB4 (major histocompatibility complex, class II, DR beta 4)
- HLA-DMB (major histocompatibility complex, class II, DM beta)
